Disease: 3-methylglutaconic aciduria type 5
Species: Rattus norvegicus
Database: Rat Genome Database disease ontology annotations
Description: A 3-methylglutaconic aciduria that has material basis in homozygous mutation in the DNAJC19 gene on chromosome 3q26.33.
Identifier: DOID:0110000
Synonyms: 3-methylglutaconic aciduria type V; DCMA; DCMA syndrome; dilated cardiomyopathy with ataxia; DNAJC19-related condition; DNAJC19-RELATED DISORDERS
Parent terms: is a autosomal recessive disease; is a cerebellar ataxia; is a 3-methylglutaconic aciduria; is a dilated cardiomyopathy
Evidence codes: ISO sequence orthology

Genes annotated directly (1):
- Dnajc19 (DnaJ heat shock protein family (Hsp40) member C19): ISO from CTD; ISO from OMIM; ISO from ClinVar PMID:16055927
